# RP11-84A14.5

Organism: Homo sapiens
Source: miEAA, NPInter mature

microRNAs (1):
hsa-miR-323a-3p
